DAXX (death domain associated protein)
Homo sapiens, TFLink, small-scale evidence

Targets (1):
- AIRE (autoimmune regulator): inferred by curator [TRRUST]; PMID 20185822, 29087512
